# small nuclear ribonucleoprotein complex

Organism: Nakaseomyces glabratus CBS 138
Source: Gene Ontology annotations
Aspect: cellular component
Evidence codes: IEA electronic annotation

A ribonucleoprotein complex that contains at least one RNA of the small nuclear RNA (snRNA) class and as well as its associated proteins. These are typically named after the snRNA(s) they contain, e.g. U1 snRNP, U4/U6 snRNP, or 7SK snRNP. Many, of these complexes become part of the spliceosome involved in splicing of nuclear mRNAs. Others are involved in regulation of transcription elongation or 3'-end processing of replication-dependent histone pre-mRNAs.

Genes annotated directly (1):
- SMD2 (mRNA splicing protein SMD2): part of, IEA

Further genes annotated to more specific terms (9):
- CAGL0C02497g
- CAGL0D02150g
- CAGL0G03465g
- CAGL0G05115g
- CAGL0I06721g
- CAGL0J05764g
- CAGL0L04350g
- CAGL0M00874g
- CAGL0M04631g

Identifier: GO:0030532
Synonyms: small nuclear ribonucleoprotein; snRNP
Parent terms: is a Sm-like protein family complex; is a nuclear protein-containing complex; is a ribonucleoprotein complex
Child terms with annotated genes: spliceosomal snRNP complex (10)
